PMC3573729-nl3042917 Si 005.xlsx-OWY Overlap With ANOVA-ORKIN ZFX ZFX
Homo sapiens, Enrichr library Rummagene transcription factors

Study: PMC3573729
Set type: gene sets mined from supplementary tables of open-access papers
Resource: https://rummagene.com/

Genes (163):
ACTB, ADCY3, ADPGK, AGO2, ALAD, ALDH3A2, AMT, ANKRD13A, ANKRD17, ANKRD49, ARF3, ATP1A3, ATP9B, BLOC1S3, BRD3, BRI3, BUB1, CALR3, CAMK2G, CAPN11, CAPN2, CCDC106, CCDC127, CCDC86, CCNL1,
CEBPB, CEP19, CFDP1, CIART, CKLF, CMTR1, CRTAP, CTBP2, CTBS, DBNDD1, DCLRE1A, DDX42, DGKZ, DLAT, DRC4, DTWD2, DUSP6, ECHDC3, EVC, EVPL, EXT2, FBXL5, FBXO36, FHOD1, FNDC3B,
FRMD6, FUBP1, GAA, GART, GATAD2A, GCN1, GNS, GORASP1, GRSF1, GRWD1, HDAC11, HNRNPDL, HSP90AB1, HSP90AB3P, ICA1L, IFT81, IMPA2, INSIG1, ITM2B, ITPR3, JPH4, KCNN4, KIAA0319L, LRRC56, MACROH2A1,
MAN2C1, MAP3K3, MIB1, MLLT6, MTHFD1, MTMR7, NDE1, NIP7, NOL10, NPEPL1, NPHP1, ODF2, OXA1L, PCBP2, PDRG1, PEX6, PIGL, PKD1, PPM1F, PRKACA, PRKACB, PSAP, PTER, PURG, R3HCC1L,
RAB11B, RAB24, RAB30, RAD9A, RASEF, RASSF1, RBBP6, RBKS, RCBTB2, RIOK1, RNASEH2A, RPN2, RPS20, RRS1, RUFY2, RXRA, SAFB2, SASH1, SCNN1A, SDAD1, SEC63, SF3B1, SH3TC1, SIN3B, SLC20A2,
SLC30A7, SLC39A4, SLC6A6, SLC6A9, SMAD7, SMC6, SMPD1, SNX15, SNX9, SPRED2, SS18, SUGT1, TAF1C, TEAD2, TKT, TMC8, TMEM260, TNK2, TPP2, TPR, TRIM3, TRIM33, TRPS1, TTC21A, TTLL3,
UBE2D1, UBE2R2, UHRF1, WNK1, WWP1, XPO6, ZBTB45, ZC3HAV1, ZDHHC17, ZKSCAN1, ZMYND12, ZNF106, ZNF341
